Organism: Arabidopsis thaliana
Source: Plant Cistrome DAP-seq (O'Malley et al. 2016)
Assay: DAP-seq on PCR-amplified, unmethylated leaf genomic DNA
Peaks: 5704
Target rule: peak summit from 1,000 bp upstream to 200 bp downstream of the gene start

Genes with a peak near their start (1747):
4CL3, AAC2, AAE7, ABC4, ABCA1, ABCB2, ABCE2, ABCG30, ABCI11, ABCI17, ABCI21, ABIL2, ACA11, ACA8, ACP4, ACR7, ACT12, ADC2, ADF10, ADS2, AFH14, AGD1, AGD6, AGD7, AGL19,
AGL34, AGO2, AGT2, AGT3, AHG2, AHP2, AIR3, AIR9, AKR2, ALDH5F1, ALIS5, AMK2, AMR1, APC7, APEM9, APG10, APK4, APRL5, APS4, ARAD2, ARF16, ARFD1A, ARPC4, AS2, ASE3,
ASG7, ASL9, ASP3, ASP4, ASP5, AT-HSFA5, AT1G01225, AT1G01540, AT1G01570, AT1G01930, AT1G01970, AT1G02060, AT1G02330, AT1G02540, AT1G02550, AT1G02710, AT1G03150, AT1G03200, AT1G03810, AT1G04680, AT1G04945, AT1G05060, AT1G05380, AT1G05710, AT1G05770,
AT1G05860, AT1G06070, AT1G07280, AT1G07310, AT1G07702, AT1G08870, AT1G08890, AT1G09010, AT1G09520, AT1G10020, AT1G10390, AT1G10682, AT1G10690, AT1G10800, AT1G10865, AT1G11175, AT1G11380, AT1G11700, AT1G12310, AT1G12423, AT1G12440, AT1G12810, AT1G12855, AT1G12960, AT1G13610,
AT1G13780, AT1G13910, AT1G14560, AT1G14680, AT1G14780, AT1G15150, AT1G15230, AT1G15240, AT1G15450, AT1G15710, AT1G15825, AT1G15830, AT1G15970, AT1G16025, AT1G16080, AT1G16290, AT1G16445, AT1G17670, AT1G18090, AT1G18170, AT1G18265, AT1G18320, AT1G18410, AT1G18420, AT1G18485,
AT1G18610, AT1G19060, AT1G19070, AT1G19200, AT1G19340, AT1G19680, AT1G20065, AT1G20400, AT1G20540, AT1G20580, AT1G21060, AT1G21160, AT1G23100, AT1G23300, AT1G23390, AT1G23560, AT1G24040, AT1G24050, AT1G24110, AT1G24159, AT1G25472, AT1G25530, AT1G26140, AT1G26218, AT1G26220,
AT1G26270, AT1G26900, AT1G27070, AT1G27520, AT1G27540, AT1G27565, AT1G27880, AT1G28140, AT1G28281, AT1G28307, AT1G28395, AT1G28760, AT1G29195, AT1G29960, AT1G30070, AT1G30630, AT1G30640, AT1G30880, AT1G30890, AT1G31000, AT1G31220, AT1G31410, AT1G31730, AT1G31835, AT1G31840,
AT1G32120, AT1G32220, AT1G32225, AT1G32385, AT1G32710, AT1G32860, AT1G32920, AT1G33220, AT1G33770, AT1G33810, AT1G34110, AT1G35333, AT1G36150, AT1G36640, AT1G36950, AT1G36980, AT1G42700, AT1G42960, AT1G43580, AT1G44050, AT1G44080, AT1G44085, AT1G44414, AT1G44740, AT1G45150,
AT1G45160, AT1G45163, AT1G45545, AT1G47330, AT1G47497, AT1G47980, AT1G48315, AT1G48360, AT1G48405, AT1G48580, AT1G48650, AT1G49015, AT1G49330, AT1G49360, AT1G49580, AT1G49650, AT1G49700, AT1G49850, AT1G50000, AT1G50220, AT1G50380, AT1G51120, AT1G51172, AT1G51650, AT1G52710,
AT1G52910, AT1G53010, AT1G53060, AT1G53163, AT1G53250, AT1G53366, AT1G53370, AT1G53530, AT1G53542, AT1G53645, AT1G53950, AT1G54320, AT1G54850, AT1G55160, AT1G55530, AT1G55790, AT1G55820, AT1G56020, AT1G56180, AT1G56190, AT1G56290, AT1G57690, AT1G57860, AT1G58150, AT1G59675,
AT1G59780, AT1G59960, AT1G59970, AT1G60080, AT1G60110, AT1G60370, AT1G60770, AT1G60890, AT1G61150, AT1G61590, AT1G61667, AT1G62150, AT1G62160, AT1G63240, AT1G63280, AT1G63980, AT1G64107, AT1G64405, AT1G64430, AT1G65020, AT1G65030, AT1G65080, AT1G65200, AT1G65230, AT1G65280,
AT1G66245, AT1G66480, AT1G66820, AT1G66850, AT1G67510, AT1G67620, AT1G67660, AT1G67750, AT1G67760, AT1G67860, AT1G67865, AT1G68200, AT1G68238, AT1G68360, AT1G68410, AT1G68420, AT1G68580, AT1G68730, AT1G68872, AT1G68875, AT1G69510, AT1G69587, AT1G70130, AT1G70600, AT1G71015,
AT1G71020, AT1G71170, AT1G71180, AT1G71460, AT1G71470, AT1G72010, AT1G72160, AT1G72170, AT1G72250, AT1G72950, AT1G73020, AT1G73110, AT1G73320, AT1G73530, AT1G73550, AT1G73970, AT1G73980, AT1G74088, AT1G74330, AT1G74680, AT1G74929, AT1G75200, AT1G75210, AT1G75335, AT1G75640,
AT1G75650, AT1G76230, AT1G76510, AT1G76940, AT1G77122, AT1G77200, AT1G77280, AT1G77420, AT1G77620, AT1G77700, AT1G77780, AT1G78040, AT1G78620, AT1G78930, AT1G79010, AT1G79020, AT1G79520, AT1G79660, AT1G79870, AT1G80060, AT1G80580, AT1G80970, AT2G01010, AT2G01020, AT2G01021,
AT2G01023, AT2G01050, AT2G01090, AT2G01130, AT2G01720, AT2G02061, AT2G02840, AT2G03822, AT2G04020, AT2G04090, AT2G04845, AT2G04900, AT2G05920, AT2G07280, AT2G07521, AT2G07687, AT2G08986, AT2G14288, AT2G14289, AT2G14878, AT2G14910, AT2G15110, AT2G16019, AT2G16020, AT2G16230,
AT2G16240, AT2G16360, AT2G16380, AT2G16750, AT2G17020, AT2G17030, AT2G17650, AT2G17660, AT2G17670, AT2G17845, AT2G17960, AT2G18680, AT2G18900, AT2G19270, AT2G19280, AT2G19630, AT2G19710, AT2G20360, AT2G20500, AT2G20784, AT2G20930, AT2G20950, AT2G21340, AT2G21690, AT2G21700,
AT2G21780, AT2G21850, AT2G21860, AT2G21980, AT2G22201, AT2G22425, AT2G22580, AT2G23118, AT2G23321, AT2G23520, AT2G24320, AT2G24330, AT2G24780, AT2G24945, AT2G25130, AT2G25409, AT2G25420, AT2G25970, AT2G26120, AT2G26130, AT2G26135, AT2G26355, AT2G26511, AT2G27285, AT2G27390,
AT2G28920, AT2G29500, AT2G29510, AT2G30350, AT2G30362, AT2G30450, AT2G30460, AT2G30560, AT2G30690, AT2G31018, AT2G31130, AT2G31410, AT2G32040, AT2G32450, AT2G32550, AT2G32785, AT2G33250, AT2G33280, AT2G33350, AT2G33705, AT2G33840, AT2G33847, AT2G33920, AT2G34910, AT2G34990,
AT2G35290, AT2G35450, AT2G35460, AT2G35605, AT2G35900, AT2G36240, AT2G36510, AT2G36885, AT2G37100, AT2G37160, AT2G37220, AT2G37650, AT2G37680, AT2G37690, AT2G37840, AT2G38000, AT2G38152, AT2G38350, AT2G38365, AT2G38480, AT2G38695, AT2G39100, AT2G39320, AT2G39620, AT2G40450,
AT2G41190, AT2G41550, AT2G41705, AT2G41710, AT2G41760, AT2G41905, AT2G42140, AT2G42320, AT2G42480, AT2G42485, AT2G42990, AT2G43270, AT2G43300, AT2G43550, AT2G43700, AT2G43865, AT2G43880, AT2G43990, AT2G44580, AT2G44830, AT2G44940, AT2G45060, AT2G45135, AT2G45260, AT2G45520,
AT2G45530, AT2G45590, AT2G45710, AT2G45860, AT2G45870, AT2G46140, AT2G47390, AT2G47740, AT2G47844, AT2G47850, AT2G47870, AT2G47895, AT2G48060, AT3G01160, AT3G01170, AT3G01435, AT3G01580, AT3G01880, AT3G02120, AT3G02125, AT3G02242, AT3G02700, AT3G02710, AT3G03130, AT3G03890,
AT3G03920, AT3G04250, AT3G04650, AT3G04900, AT3G05000, AT3G05470, AT3G05975, AT3G06320, AT3G06460, AT3G06470, AT3G06520, AT3G06830, AT3G07025, AT3G07030, AT3G07180, AT3G07185, AT3G07522, AT3G07565, AT3G07670, AT3G08030, AT3G08610, AT3G08620, AT3G08670, AT3G08910, AT3G08920,
AT3G09000, AT3G09040, AT3G09050, AT3G09410, AT3G09720, AT3G09760, AT3G09980, AT3G10180, AT3G10190, AT3G10590, AT3G10810, AT3G10860, AT3G10930, AT3G10950, AT3G10986, AT3G11120, AT3G11130, AT3G11640, AT3G12000, AT3G12010, AT3G12012, AT3G12260, AT3G12385, AT3G12390, AT3G12440,
AT3G12585, AT3G12587, AT3G12590, AT3G12860, AT3G13275, AT3G13277, AT3G13672, AT3G14320, AT3G14390, AT3G14910, AT3G15140, AT3G15520, AT3G16120, AT3G16160, AT3G17130, AT3G17460, AT3G17712, AT3G18190, AT3G18230, AT3G18940, AT3G19620, AT3G20300, AT3G21371, AT3G21380, AT3G21610,
AT3G22540, AT3G22910, AT3G22980, AT3G23200, AT3G23760, AT3G23770, AT3G23955, AT3G24030, AT3G24510, AT3G24710, AT3G24715, AT3G25610, AT3G25719, AT3G25720, AT3G26470, AT3G26490, AT3G27090, AT3G27230, AT3G27999, AT3G28040, AT3G28480, AT3G29060, AT3G29180, AT3G29580, AT3G29644,
AT3G30230, AT3G30235, AT3G30380, AT3G30705, AT3G41761, AT3G41762, AT3G41768, AT3G41979, AT3G42660, AT3G43150, AT3G43250, AT3G43610, AT3G43623, AT3G43750, AT3G43833, AT3G44150, AT3G44235, AT3G44428, AT3G44704, AT3G44955, AT3G45040, AT3G45050, AT3G45450, AT3G45460, AT3G45638,
AT3G45720, AT3G45880, AT3G46810, AT3G47580, AT3G47910, AT3G48380, AT3G48425, AT3G48460, AT3G48490, AT3G48515, AT3G48900, AT3G48950, AT3G49630, AT3G49890, AT3G50430, AT3G50590, AT3G50845, AT3G50860, AT3G50880, AT3G51100, AT3G51110, AT3G51325, AT3G51870, AT3G51980, AT3G51990,
AT3G52130, AT3G52250, AT3G52565, AT3G52570, AT3G52730, AT3G53320, AT3G53330, AT3G54085, AT3G54150, AT3G54160, AT3G54360, AT3G54363, AT3G54366, AT3G54470, AT3G54740, AT3G54940, AT3G55810, AT3G56290, AT3G56300, AT3G56460, AT3G56470, AT3G56930, AT3G57010, AT3G57210, AT3G57220,
AT3G57400, AT3G57680, AT3G58220, AT3G58530, AT3G58660, AT3G58930, AT3G59052, AT3G59290, AT3G59430, AT3G59750, AT3G59890, AT3G60200, AT3G60260, AT3G60480, AT3G60540, AT3G60730, AT3G60897, AT3G60910, AT3G60972, AT3G61010, AT3G61260, AT3G61280, AT3G61560, AT3G61678, AT3G62890,
AT4G00085, AT4G00090, AT4G00752, AT4G02090, AT4G02120, AT4G02650, AT4G02655, AT4G02760, AT4G02900, AT4G03100, AT4G03150, AT4G03440, AT4G03443, AT4G03610, AT4G03620, AT4G03630, AT4G03830, AT4G03965, AT4G04340, AT4G04760, AT4G04790, AT4G04953, AT4G05095, AT4G05340, AT4G05380,
AT4G05460, AT4G06536, AT4G06688, AT4G07950, AT4G08960, AT4G09150, AT4G09440, AT4G09450, AT4G09490, AT4G09640, AT4G09649, AT4G09930, AT4G09965, AT4G09970, AT4G10010, AT4G10130, AT4G10140, AT4G10596, AT4G10815, AT4G11175, AT4G11750, AT4G11790, AT4G11940, AT4G11990, AT4G12005,
AT4G12130, AT4G12240, AT4G12280, AT4G14000, AT4G14385, AT4G14390, AT4G14780, AT4G14990, AT4G15160, AT4G15640, AT4G15650, AT4G15715, AT4G15750, AT4G15955, AT4G16190, AT4G16530, AT4G16710, AT4G16748, AT4G16810, AT4G16840, AT4G16892, AT4G17085, AT4G17760, AT4G17920, AT4G17930,
AT4G17990, AT4G18030, AT4G18100, AT4G18150, AT4G18450, AT4G18490, AT4G18596, AT4G18920, AT4G19150, AT4G19160, AT4G19510, AT4G19770, AT4G20030, AT4G20320, AT4G20920, AT4G21620, AT4G21720, AT4G21926, AT4G22030, AT4G22350, AT4G22592, AT4G22940, AT4G23820, AT4G23840, AT4G23895,
AT4G23950, AT4G24830, AT4G25070, AT4G25180, AT4G25290, AT4G25300, AT4G25550, AT4G25770, AT4G26310, AT4G26480, AT4G26790, AT4G26820, AT4G27395, AT4G27400, AT4G27790, AT4G28100, AT4G29250, AT4G29690, AT4G31010, AT4G31020, AT4G31520, AT4G31530, AT4G32030, AT4G32420, AT4G32430,
AT4G32900, AT4G33390, AT4G33400, AT4G33625, AT4G33660, AT4G33930, AT4G33940, AT4G33945, AT4G34332, AT4G34750, AT4G34840, AT4G35025, AT4G35030, AT4G35130, AT4G36660, AT4G36790, AT4G36860, AT4G38020, AT4G38401, AT4G38405, AT4G38410, AT4G38710, AT4G38870, AT4G39170, AT4G39570,
AT4G39756, AT4G39986, AT4G40050, AT5G01710, AT5G01712, AT5G01910, AT5G02540, AT5G02570, AT5G02890, AT5G03250, AT5G03285, AT5G03370, AT5G03480, AT5G03795, AT5G03944, AT5G04000, AT5G04020, AT5G04047, AT5G04520, AT5G04600, AT5G05220, AT5G05230, AT5G05250, AT5G05370, AT5G05910,
AT5G05960, AT5G05990, AT5G06060, AT5G06110, AT5G06120, AT5G06370, AT5G06380, AT5G06410, AT5G06810, AT5G06865, AT5G07080, AT5G07570, AT5G07950, AT5G07960, AT5G08139, AT5G08400, AT5G08480, AT5G08535, AT5G08565, AT5G09280, AT5G09290, AT5G09380, AT5G09390, AT5G09443, AT5G09445,
AT5G09450, AT5G09580, AT5G10070, AT5G10080, AT5G10290, AT5G10340, AT5G10900, AT5G10910, AT5G11425, AT5G11490, AT5G11600, AT5G11840, AT5G11930, AT5G12000, AT5G12270, AT5G13200, AT5G13380, AT5G13430, AT5G13770, AT5G13920, AT5G13950, AT5G14090, AT5G14240, AT5G14430, AT5G14720,
AT5G14890, AT5G15040, AT5G15050, AT5G15070, AT5G15420, AT5G15430, AT5G15725, AT5G16160, AT5G16170, AT5G16280, AT5G17090, AT5G17410, AT5G17630, AT5G17660, AT5G17670, AT5G18037, AT5G18040, AT5G18150, AT5G18320, AT5G18340, AT5G18370, AT5G18755, AT5G18790, AT5G19050, AT5G19570,
AT5G19760, AT5G19940, AT5G20660, AT5G21070, AT5G21080, AT5G21090, AT5G22070, AT5G22100, AT5G22450, AT5G22480, AT5G22520, AT5G22620, AT5G23130, AT5G23820, AT5G24040, AT5G24206, AT5G24318, AT5G24340, AT5G24370, AT5G24600, AT5G25070, AT5G25080, AT5G25530, AT5G25580, AT5G25585,
AT5G25790, AT5G25800, AT5G26360, AT5G27860, AT5G27950, AT5G27970, AT5G27990, AT5G28615, AT5G33806, AT5G35180, AT5G35570, AT5G35605, AT5G35930, AT5G36228, AT5G36300, AT5G37470, AT5G37890, AT5G37930, AT5G38000, AT5G38155, AT5G38260, AT5G38300, AT5G38360, AT5G38400, AT5G38550,
AT5G38680, AT5G39230, AT5G39410, AT5G39535, AT5G40500, AT5G40600, AT5G41020, AT5G41330, AT5G41612, AT5G41860, AT5G41940, AT5G41950, AT5G42220, AT5G42610, AT5G42660, AT5G43140, AT5G43175, AT5G43245, AT5G44320, AT5G44330, AT5G44495, AT5G44500, AT5G44540, AT5G45573, AT5G45740,
AT5G45745, AT5G45910, AT5G46660, AT5G46990, AT5G47180, AT5G47400, AT5G47435, AT5G47540, AT5G47570, AT5G48340, AT5G49040, AT5G49050, AT5G49430, AT5G49640, AT5G49920, AT5G50500, AT5G50860, AT5G51110, AT5G51530, AT5G51540, AT5G51920, AT5G52390, AT5G52410, AT5G52420, AT5G52480,
AT5G52490, AT5G52990, AT5G53260, AT5G53270, AT5G53570, AT5G53850, AT5G54010, AT5G54940, AT5G54950, AT5G55060, AT5G55400, AT5G55505, AT5G55508, AT5G55600, AT5G55670, AT5G55690, AT5G55790, AT5G55800, AT5G56380, AT5G56940, AT5G57300, AT5G57460, AT5G57950, AT5G58100, AT5G58150,
AT5G58160, AT5G58530, AT5G58610, AT5G58660, AT5G59732, AT5G59740, AT5G60460, AT5G60580, AT5G60700, AT5G60820, AT5G60840, AT5G60990, AT5G61350, AT5G61412, AT5G61470, AT5G61630, AT5G61865, AT5G61920, AT5G62030, AT5G62200, AT5G62290, AT5G62330, AT5G62370, AT5G62570, AT5G62730,
AT5G62840, AT5G63550, AT5G63620, AT5G63640, AT5G63830, AT5G63900, AT5G63952, AT5G64160, AT5G64550, AT5G64552, AT5G64572, AT5G64640, AT5G64730, AT5G64820, AT5G65000, AT5G65005, AT5G65030, AT5G65205, AT5G65320, AT5G65530, AT5G65550, AT5G65560, AT5G65570, AT5G65615, AT5G65650,
AT5G65820, AT5G65950, AT5G66050, AT5G66052, AT5G66120, AT5G66240, AT5G66540, AT5G66590, AT5G66675, AT5G66860, AT5G66970, AT5G67430, AT5G67510, ATA20, ATCHX8, ATDAD1, ATG2, ATG8G, ATHSRP54A, ATI2, ATL4, ATMPK8, ATN, ATPC2, ATPUP13,
ATRAD17, ATSERAT3;1, ATXR2, AUG7, B70, BAM6, BARD1, BEH3, BETA-OHASE 1, BGLU1, BGLU12, BGLU13, BGLU19, BGLU25, BGLU4, bHLH093, bHLH115, bHLH39, BI1, BLH8, BPC5, BPS1, BRCC36B, BRG3, BRM,
BRXL1, BSH, BSK1, BSK10, BSK9, BZIP61, Cand7, CAT7, CBL3, CCB3, CCR1, CCR3, CCS, CDPK1, CDPK6, CHL-CPN10, CHR1, CHR24, CHR4, CHX24, CHX26, CHX27, CIP8, CIPK9, CKS,
CLC-E, CLT1, CLT3, CNGC18, CNGC5, COL3, COP13, COPT2, CP12-1, CPK15, CPK16, Cpn60alpha2, CRF12, CRK31, CRR6, CRT3, CS26, CSD2, CXIP4, CYP51G1, CYP702A5, CYP705A32, CYP707A3, CYP716A1, CYP71A27,
CYP721A1, CYP77A6, CYP82G1, CYP89A2, CYP96A1, CYP96A11, CYP96A13, CYP96A2, DAU2, DCL3, DDB1A, DDI1, DEAR2, DEG10, DEX1, DI19, DIC3, DIN4, DLAH, DOF4.3, DOF4.7, DOG1, DPB2, DPE1, DPMS1,
DRNL, E2F1, EBP, EC1.5, ECA1, EDA10, EDA6, EER4, EIF3C, EIF3G2, ELC, ELF4, ELF9, EMB1080, emb1129, emb1138, emb1441, emb1473, emb1513, EMB1789, EMB2219, EMB2730, emb2737, EMB2786, EMB2804,
EMB3003, EMB3120, ENODL17, EPC1, EPR1, ERD14, ERD7, ERF10, ERF4, ESE1, ESP4, EX1, EXO70B2, EXO70G2, EXO84B, EXP3, EXPA17, FACE2, FADA, FANCM, FBP, FBS1, FBS4, FEI1, FES1,
FH19, FHIT, FHY1, FIB4, FIP1, FLA10, FLA13, FRA3, FRD3, FRS6, FUS9, GAE1, GAPCP-2, GASA6, GATL7, GCN2, GCP1, GDH2, GGPS4, GH9B12, GH9B6, GH9B8, GLCAK, GLIP5, GLIP7,
GLK2, GLP4, GLR1.4, GMII, GNA1, GONST2, GPAT3, GRF1, GRP20, GRV2, GT18, GTE7, GulLO5, GUN4, HA8, HBP5, HCF109, HCF136, HDA18, HDH, HEXO3, HIP1, HIPP22, HKL3, HMA5,
HMGA, HR1, HSBP, HSF1, HSFA3, HSK, HSP1, HTA12, HVA22K, IAA14, IAA20, IAA30, IBS1, ICE1, ICME-LIKE1, IDH-III, IDH-V, ILL2, IMD2, IMD3, IMPA-9, INV-E, IPK2BETA, IPT5, IQD25,
IQD27, ISPF, ITPK4, JMJ14, JMJD5, KAT1, KCO6, KCS7, KIN10, KT2, LAC16, LACS6, LACS8, LAS, LAX3, LBD14, LBD22, LBD4, LBD41, LBD42, LCR17, LEC2, LFR, LGT8, LHCB6,
LHT7, LINC2, LOH1, LOI1, LPPepsilon1, LpxB, LSF2, LSP1, LSU3, LTI30, LYM3, LysoPL2, MAG1, MAKR1, MAN7, MAP65-7, MAP70-2, MAPKKK15, MAPKKK18, MAPKKK5, MAPKKK7, MAPR2, MBD11, MBD5, MC4,
MC5, MCM10, MCM5, MCM6, MDAR6, MES13, MES5, MGT9, MHX, MIM, MIR166a, MIR169f, MIR2111a, MIR405d, MIR447a, MIR867, MKP2, MOP10, MORF6, MPK3, MRD1, MRL1, MSRB3, MTO1, MUR3,
MUS81, MYB120, MYB5, MYB97, NAC014, NAC025, NAC045, NAP57, NCRK, NDB2, NDPK2, NEK3, NEK4, NF-YB11, NF-YC13, NFD1, NMD3, NOV, NOXY38, NPU, NRB4, NRPA2, NRPD2A, NTMC2T4, NTRC,
NUDT16, NUDT21, OEP6, OFP14, ORG4, ORP1A, OTC, OTP85, OVA2, P1R1, PABN1, PAO3, PAP29, PAPS2, PAPS3, PARC6, PBP1, PCME, PDE149, PDE312, PDE318, PDE334, PDF2, PDIL1-4, PDV1,
PELPK2, PEX10, PEX13, PFI, PFK5, PGR3, PHT1;4, PHT3;3, PHT4;3, PI-4KBETA2, PIN6, PIRL9, PLAT1, PLP3a, PLP3b, PME38, PMI2, PMSR1, PnsB1, PnsL3, PNT1, POLD4, POM1, POP4, PPC1,
PPD1, PPK1, PPR2, PRA1.B4, PRAF1, PREP2, PRF3, PRMT3, PRP40C, PRS3, PRX52, PSAD-1, PSAK, PSB27, PSBR, PSBW, PTAC3, PUB13, PUB39, PUB8, PUM4, PUP12, PYL11, QSOX2, QUA1,
RABA1d, RABA4B, RABC2b, RAD23B, RAD23C, RAD54, RALF23, RALFL25, RALFL33, RAP2.6, RBK2, RBP47C, RBX1, RCN1, REN1, REV3, RFC1, RGLG1, RHL1, RIBA3, RIC3, RIP1, RIPK, RLF, RLK902,
RMA1, RMI1, ROP1, ROPGEF12, RPE, RPH1, RPT5A, RR14, RS2Z32, RSW3, RSZ22a, RVE1, SAP, SAP5, SARK, SBP1, SCAMP2, SCE1, SCL21, SCL28, SCO2, scpl1, scpl20, SCRL13, SCRL23,
SDG14, SDH2-3, SDP6, SEC15B, SEC5B, SECE1, SERAT3;2, SFC, SGT, SHA, SHH2, SHI, SHL1, SHW1, SIB1, SIP1, SIRANBP, SK16, SK32, SKL2, SKU5, SLD2, SLP1, SNRK2.4, SOS5,
SP1L4, SPHK2, SPPA, SPPL1, SPPL4, SPT, SR34a, SSP4b, STN8, STT3A, STY1, SUA, SUB, SUS2, SUVH4, SUVR4, SVR3, SWI3B, SYTA, TAAC, TAF12, TAF4, TAF8, TBL18, TBL20,
TBL36, TED3, TET12, THY-1, Tic20-I, Tic20-II, Tic20-V, TIC21, TIM9, TIP3;1, TIR1, TLP3, TLP7, TLP8, TMN1, TOC1, TOC64-V, TOPP7, TPPG, TPR14, TPS12, TRB1, TRFL3, TRM14, TRM25,
TRM4, TRP1, TRX z, TT4, TT5, TTL4, TTN10, TTN8, TUA2, TUA5, TXR1, U11/U12-31K, U6-26, UBC32, UBQ1, UBQ3, UBQ4, UGT74B1, UGT88A1, UMAMIT1, UMAMIT25, UPL1, UPP, UPS5, VAMP723,
VFB1, VHA-C3, VLN5, VPS35C, VPS46.2, VPS60.1, VPS9A, WDR5b, WES1, WHY1, WOX7, WRKY18, WRKY29, WRKY62, WRKY66, WRR4, XID, XRCC3, XRN3, ZAT7, ZIP2, ZYP1a

Regulon: LBD16 binding targets
Family: LOBAS2
Product: lateral organ boundaries-domain 16
GEO sample: GSM1925380
